Organism: Homo sapiens
Source: Enrichr library CellMarker 2024
Set type: marker genes of a cell type
Resource: http://bio-bigdata.hrbmu.edu.cn/CellMarker/

Genes (13):
- CDH1 (cadherin 1)
- CLDN4 (claudin 4)
- DSP (desmoplakin)
- EPCAM (epithelial cell adhesion molecule)
- FOLR1 (folate receptor alpha)
- KRT18 (keratin 18)
- KRT19 (keratin 19)
- KRT8 (keratin 8)
- OCLN (occludin)
- PDCD1 (programmed cell death 1)
- SOX17 (SRY-box transcription factor 17)
- TIGIT (T cell immunoreceptor with Ig and ITIM domains)
- WFDC2 (WAP four-disulfide core domain 2)

Gene set: Epithelial Cell Ovary Human
